Compound: doxycycline
Species: Homo sapiens
Database: DrugCentral

Targets (5):
- MMP13 (matrix metallopeptidase 13): inhibitor; pIC50 4.4; enzyme
- MMP2 (matrix metallopeptidase 2): pIC50 4.62; enzyme
- MMP3 (matrix metallopeptidase 3): pIC50 4.6; enzyme
- MMP7 (matrix metallopeptidase 7): inhibitor; pKd 4.14; enzyme
- MMP8 (matrix metallopeptidase 8): inhibitor; pIC50 4.6; enzyme
